# hsa-miR-1913

Organism: Homo sapiens
Source: Harmonizome dataset TargetScan Predicted Nonconserved microRNA Targets
Set type: microRNA
Association: target gene-microRNA associations predicted using nonconserved miRNA seed sequences
Measurement: association by computational motif search

microRNA 1913. microRNAs (miRNAs) are short (20-24 nt) non-coding RNAs that are involved in post-transcriptional regulation of gene expression in multicellular organisms by affecting both the stability and translation of mRNAs. miRNAs are transcribed by RNA polymerase II as part of capped and polyadenylated primary transcripts (pri-miRNAs) that can be either protein-coding or non-coding. The primary transcript is cleaved by the Drosha ribonuclease III enzyme to produce an approximately 70-nt stem-loop precursor miRNA (pre-miRNA), which is further cleaved by the cytoplasmic Dicer ribonuclease to generate the mature miRNA and antisense miRNA star (miRNA*) products. The mature miRNA is incorporated into a RNA-induced silencing complex (RISC), which recognizes target mRNAs through imperfect base pairing with the miRNA and most commonly results in translational inhibition or destabilization of the target mRNA. The RefSeq represents the predicted microRNA stem-loop. [provided by RefSeq, Sep 2009] (NCBI Entrez Gene Database, 100302141)

Genes (683):
REXO4, ARHGAP25, IL17A, RYK, ABCG1, SELE, EFEMP2, AMACR, PDE3B, CCNK, ARMC7, C8orf34, ASF1A, HEATR6, C20orf202, AOC1, BSCL2, HNRNPA3, DNAH17, EDN3, DERL3, PPP4R4, TRANK1, ANKRD52, BORA,
DEPDC5, CGREF1, NAA35, CLIC6, PYGO2, ZNF3, PCTP, DEFB132, C1orf216, TRIM27, UVRAG, BCL11A, SKA3, CALHM5, ZNF518B, ZSCAN23, WDR5B, GHITM, C22orf39, PRSS55, ARL16, DUSP1, MXI1, TRIM16, ADGRL4,
OTUD3, ESAM, LYSET, WNK2, COPZ1, SDF2, MUC16, WDFY3, TMEM132C, ARMH1, MYL9, DRC8, PATZ1, DSCR4, EMC8, APBB1, SAP18, GNAZ, MYO1E, KCNS1, ZNF347, ETV4, NOX5, ENAM, AEBP1,
NMRAL1, TMBIM1, MYOM3, CAMKV, ETV5, SPMIP6, CARINH, LAMB3, CCDC174, EI24, GALNT16, WWOX, ZBTB7B, SEMA4A, STYXL2, CSAD, KIF5C, ZNF585B, DIABLO, LRRC20, SMLR1, FOXF2, GATD1, SNX22, BICD2,
HECW1, ITGAX, FEM1C, EFR3B, OGFOD2, PIP4P1, ZMYM2, CYP19A1, HHIPL1, UMODL1, DZIP1L, KIAA1328, YKT6, STARD9, CYP4F11, TMEM67, EME1, SETD4, TPPP, INTS3, RHEBL1, ACAD8, XPO6, ICAM4, KLHL22,
DCAF15, FRZB, PRRX2, CELSR3, TRPV6, RNFT2, IL10RA, SPTBN2, STRN, CHRNA2, ULK1, HCLS1, TMUB1, DOK1, ZBTB12, THRA, SPATA20, LARGE2, IL13, LSG1, FKRP, IP6K2, AFDN, GLB1L2, NCAPH2,
FYB1, RELB, DSC1, BLCAP, FAAH, GGA1, ADAM33, GPX4, PNMA3, OLIG3, SLC5A10, GRID2IP, WDR7, C16orf90, PROSER3, GPAM, USP19, MYDGF, ZNF25, TFAP2E, RICTOR, AP5B1, CDC25A, SPTLC3, RBM15B,
RPRD1A, UBN1, MYO19, SND1, TNFRSF11A, ENDOV, TOR1AIP2, TTYH1, ASIC1, DPY19L3, ATP11AUN, RAB11FIP3, SELENOW, JTB, ZFTRAF1, MUC13, NEU4, AP4S1, NUPR1, CRHR1, LGI4, SMC1A, HYCC1, PNMA5, RITA1,
PAEP, HAUS6, SLC25A44, POLR3H, MYBL2, FFAR3, ATAD3B, STK33, ZFR2, LRFN4, SDC3, PFDN1, TNFRSF8, PIEZO2, ZNF763, LINC03040, RHBDF2, MAFF, ELFN1, POU3F2, SH3RF3, PEX14, ZNF341, FAM53A, ASPNAT,
CDX1, PKDCC, ARHGAP10, MMP28, ID4, PRPF38A, ARHGEF4, CACNG2, L3MBTL3, FCMR, C1QL4, KLF17, HSPA9, PPP5C, DNMT3B, KCNH3, IGLON5, CNIH2, ADGRG5, ERCC1, ANKS1A, DOHH, SCD5, GANC, RIF1,
PHF1, SPATA31H1, TMEM105, RNF121, ATP6V1E1, CDH15, ABCB9, SCML4, MAPKAPK2, FLNC, EGLN3, A4GALT, IL34, TRH, MMP15, LZTR1, NOL10, UCN, INTS6, TMEM18, ST8SIA5, SCRT1, COX6B2, HDAC11, ARFRP1,
PLBD2, SLC25A29, MDGA1, SERBP1, FBXO46, FBXO40, RBBP9, FOXRED2, ARRB1, FXN, PEX19, PGP, MUC5B, TUB, PPP1R13B, MLC1, VGLL4, PDE7B, ARHGAP11A, ADAMTSL2, MAN2B1, KY, ZNF385C, PDRG1, RAB5C,
LGI2, SAR1A, WNT3A, OTUD7B, ALDH3A2, TMEM129, KSR2, VWA1, GABRA4, PRKN, CABP4, SFXN5, CD247, NLRC3, KLK2, RPS24, ZNF780B, HES6, KCNMA1, MYO1B, PTAFR, TEC, CD6, LAIR1, SBF1,
SMIM3, LIMD2, RAB11FIP1, INPP5E, CAPRIN1, ABCC12, ITPK1, RIC1, GBGT1, CADM1, GSG1L, USP47, PTPN5, SLC34A2, MYLK2, PNPLA4, CHST14, SAPCD2, CPEB1, ABR, SLC38A12, MGAT3, APLNR, LEPROTL1, TNFRSF12A,
VSTM4, MOK, RHOF, RABL6, CARD14, RPA1, CACHD1, MEGF8, GPR107, ADCY2, MIGA2, CYTH3, LMOD3, TNFRSF10D, RALGAPA2, HTRA3, OGA, CBARP, TRPC1, RIMS3, ZBTB8B, FNDC10, HES7, PDS5A, PEX10,
RAB37, UPF1, HELZ, SURF6, UBFD1, ALPK3, PNPLA5, LRP11, PAGR1, SLC12A7, HES2, C1QL1, TM7SF3, KANSL2, PHB1, MRPL19, LCNL1, L1CAM, FAT2, HMGCLL1, HRH1, CYGB, GRIN1, HIC2, ZER1,
POLR1A, ADGRA2, RMDN3, PLEKHG7, GRAMD4, STS, PPIL2, FCER2, NKAIN1, RHOBTB2, BORCS8, CLEC11A, DNALI1, RBM27, ACP3, CDH5, MCF2L, SRR, C11orf21, PKNOX2, GJA9, AP1B1, KRTAP10-6, EXD2, BRSK2,
EMC10, JADE3, IPMK, C7orf57, TNFSF13B, FFAR4, ZNF350, KRT77, TBCEL, KCNK15, BRD4, SHISA7, CEACAM19, DCAF8, FUS, NRG2, TRUB2, ETV6, SV2A, THEM6, VANGL1, JPH3, POF1B, DDAH1, ZBTB33,
ZNF395, SUPT6H, SRGAP2, CALCRL, C2CD4C, PRPF38B, FOXJ1, ATP8B2, TTLL12, RNF149, IL21R, ZBTB4, SAMD3, DHCR24, TOMM20, MAP2K3, LYSMD1, ORMDL3, NAA50, STK32B, EIF5AL1, SH3TC2, PLEKHG4, PLD1, SLC33A1,
CRTC1, ZSCAN9, PARP6, EPM2AIP1, DCX, GPIHBP1, PLPP3, CHID1, GRIA1, USP33, KCTD15, PRMT2, BTBD9, RBSN, SLC52A3, CFAP97D1, SCRN1, RASL10B, CHST8, SLC17A2, NDUFA11, GALNT10, ACACB, UPP2, ZNF711,
ADD2, NHLRC4, MED1, UBAP1, C16orf82, KCNA6, MAK, NADK2, WNK1, HDAC5, FABP2, C1QTNF5, GCC1, MFRP, DYNC1LI2, ATG7, AADACL3, SRRM2, MYL10, NYX, SLC25A41, MFN2, CRMP1, MIEF1, TATDN3,
DACT1, EXOC3-AS1, PPME1, MMP24, GCNT1, TRABD2A, FBXL19, CNNM1, SH2D1B, LOXL2, DDI1, TOMM22, WDPCP, KRABD5, RPS5, HOMEZ, LEF1, TFCP2L1, SNX10, PRSS53, TMEM185B, MMAA, ARFIP2, ARL8A, PLA2G4F,
TMLHE, SMAD7, DAGLA, YDJC, WBP1, ALS2CL, PGAP4, ZBTB39, GARIN6, FADD, NEUROG2, TNS4, RETSAT, LILRA4, PRAMEF6, AADACL4, ATP8B3, C5orf63, PRDM2, TMEM50B, ZBTB47, ZNF502, TRPV3, SORCS1, HPSE2,
SIRPB2, DPH5, PNOC, LYNX1, PRAMEF11, STAT5A, KIF7, DLST, BICDL2, PROCR, MRPL43, CIC, PDE4C, SLC17A7, RPL27A, GPR45, FOXO1, ZNF526, TMEM53, ZC3H4, OTUD4, SLC29A2, ABCF1, TOMM40L, IL17RA,
TMEM62, WFIKKN2, OPRD1, ECE2, HNRNPC, VASH1, GMEB2, OSBPL11, RPUSD4, CSF2RB, COL21A1, CYP26B1, PSMF1, SPR, CAPS, ZNF576, GFER, C1QTNF1, NKX3-1, WDR89, DISC1, MLPH, CXCR5, PPM1H, DHX34,
MINDY4, NAGPA, ADORA1, SEC14L1, DCAF1, RHOV, MIDEAS, RBP1, TMEM86A, NOL6, CD86, GNAT1, TMX2, KCNJ10, DENND5B, SNPH, FKBP7, MRPS16, FAM221B, ABTB2, PHYHIP, LETM2, LINC01205, ITSN1, MSN,
COL22A1, HIPK2, CHFR, ZNF623, BCO2, IL2RA, ATP8B4, FRMPD2, SYT12, YARS1, TREM1, KATNB1, NR2C2AP, SHISA3, SACK1A, NAPB, NPTX2, NEUROD2, SLC22A12, MKI67, ARMH3, CDK5RAP2, RCC2, VASP, PRAMEF5,
H6PD, PRAMEF8, CUBN, IGDCC4, FAM241A, DNAJB8, STRA13, HID1

Link: http://www.targetscan.org/cgi-bin/targetscan/vert_70/targetscan.cgi?mirg=hsa-miR-1913
